# Ctcfl (CCCTC-binding factor like) (part 4 of 4)

Organism: Mus musculus
Source: UniBind robust binding sites
Method: ChIP-seq peaks with a well-placed motif match, within 1000 bases of a transcription start site; from most of the collection's experiments

Genes with a site, most supported first, continued:
Abcf2, Smarcd3, Wdr86, Rheb, 2900005J15Rik, Galnt11, ENSMUSG00000054116, Kmt2c, 1700096K18Rik, Xrcc2, Actr3b, Dpp6, Paxip1, Insig1, Gm26608, En2, Rbm33, 9530036O11Rik, Lmbr1, ENSMUSG00000097561, Nom1, Mnx1, Dnajb6, ENSMUSG00000053121, Il6,
Tyms, Selenoi, Drc1, Tmem214, Ost4, Cgref1, Abhd1, Preb, Slc5a6, Atraid, Cad, Ucn, Ppm1g, Nrbp1, Gm9970, Fndc4, Gm43809, Mrpl33, Rbks, Babam2, Ppp1cb, Gm43312, Yes1, ENSMUSG00000107277, Gm43852,
Pisd, Prr14l, Slc5a1, Ctbp1, Maea, Slbp, ENSMUSG00000106834, Letm1, Nsd2, Nelfa, Poln, Haus3, Mxd4, Rnf4, Fam193a, Tnip2, Sh3bp2, Add1, Mir7036b, Htt, Msantd1, Rgs12, Dok7, Trmt44, Acox3,
Htra3, Sh3tc1, Afap1, Tbc1d14, Mrfap1, Crmp1, Evc, Msx1, Gm20052, Stx18, Nsg1, Zbtb49, Lyar, Otop1, Wdr1, Zfp518b, Hs3st1, Rab28, Bod1l, Cpeb2, Fbxl5, Gm43182, Gm43184, Gm43183, Prom1,
ENSMUSG00000072962, Tapt1, Gm42984, D5Ertd615e, Qdpr, Lap3, Med28, Fam184b, 9630001P10Rik, Ncapg, 1600023N17Rik, Lcorl, ENSMUSG00000105459, ENSMUSG00000029089, Kcnip4, Adgra3, Gm42460, Dhx15, 9230114K14Rik, Ccdc149, Sepsecs, Pi4k2b, Anapc4, Sel1l3, Smim20,
Rbpj, Stim2, Arap2, ENSMUSG00000104868, Pgcka1, Rell1, Pgm2, Tbc1d1, ENSMUSG00000093029, ENSMUSG00000097640, ENSMUSG00000106205, Fam114a1, Mir574, Rfc1, Lias, Rpl9, Ugdh, Smim14, Gm43552, ENSMUSG00000107195, Ube2k, Pds5a, Rbm47, Gm26725, Limch1,
Tmem33, Gm40314, Slc30a9, Atp8a1, Gm5108, Kctd8, ENSMUSG00000093129, Guf1, ENSMUSG00000107291, Gnpda2, Gabra2, Atp10d, Nfxl1, Tec, Slc10a4, Fryl, Ociad1, Ociad2, ENSMUSG00000107272, Dcun1d4, Sgcb, Gm43799, Usp46, Snora26, Dancr,
Gm43416, Fip1l1, Chic2, Tmem165, Clock, Gm7467, Exoc1, Cracd, ENSMUSG00000103529, Aasdh, Ppat, Paics, Srp72, Hopx, ENSMUSG00000087541, Spink2, Rest, Polr2b, Noa1, Epha5, Cenpc1, Uba6, Ythdc1, Grsf1, Mob1b,
Dck, Slc4a4, Adamts3, Cox18, Gm9958, Ankrd17, Cxcl5, Cxcl3, Cxcl1, Mthfd2l, Ereg, Gm19610, Parm1, Rchy1, Thap6, Cdkl2, G3bp2, Uso1, Nup54, Stbd1, Shroom3, Sowahb, Septin11, Gm43173, 2010109A12Rik,
Ccni, Cnot6l, Bmp2k, Gm9484, Paqr3, Naa11, ENSMUSG00000097516, Antxr2, Gm42759, Prdm8, ENSMUSG00000089809, Gm43249, Hnrnpd, Gm17092, Sec31a, 5430416N02Rik, ENSMUSG00000098711, ENSMUSG00000098793, Gm42690, Lin54, ENSMUSG00000088742, Cops4, ENSMUSG00000087786, Hpse, Mrps18c,
Helq, Gm43511, Abraxas1, Gm43514, Gpat3, ENSMUSG00000087611, Nkx6-1, Arhgap24, Ptpn13, 1700016H13Rik, Aff1, Klhl8, Nudt9, Gm43545, Pkd2, Lrrc8b, Lrrc8c, Lrrc8d, Zfp326, ENSMUSG00000099061, Gm29464, Zfp644, Gm28039, Hfm1, Cdc7,
Tgfbr3, Ephx4, Gm42902, Btbd8, 1700028K03Rik, Glmn, Rpap2, Ube2d2b, Gm43592, Dipk1a, Mtf2, Ccdc18, Tmed5, Dr1, Tmem175, Gak, Dgkq, Idua, Fgfrl1, Rnf212, Chfr, Golga3, ENSMUSG00000086247, Ankle2, ENSMUSG00000104970,
Pole, Pxmp2, Lrcol1, Fbrsl1, Gm42596, Pus1, Ulk1, Ttc28, Pitpnb, ENSMUSG00000099219, Gm27680, Miat, ENSMUSG00000099010, Tpst2, Tfip11, Srrd, Hps4, ENSMUSG00000105735, Grk3, Gm43246, 2900026A02Rik, Sart3, Iscu, Ssh1, Usp30,
Foxn4, Kctd10, Ube3b, Git2, Gm57857, ENSMUSG00000107256, Gm9936, Oasl1, Gm13822, 2210016L21Rik, Sppl3, Rpl37rt, Acads, Unc119b, Mlec, Coq5, Dynll1, ENSMUSG00000086368, Triap1, Gatc, Cox6a1, ENSMUSG00000107288, ENSMUSG00000107353, Rab35, 1110006O24Rik,
Bicdl1, Cit, Prkab1, Srrm4, ENSMUSG00000107369, Suds3, ENSMUSG00000086047, Pebp1, Gm3786, Vsig10, ENSMUSG00000072688, Wsb2, Fbxo21, ENSMUSG00000088085, Gm9754, Fbxw8, Hrk, Med13l, Tbx3, Rbm19, Plbd2, Drc10, Tpcn1, Ddx54, Rita1,
Gm43579, Gm15749, Ptpn11, Rpl6, Gm26205, Hectd4, Trafd1, Gm42020, Naa25, Tmem116, Erp29, Mapkapk5, Adam1a, Gm42878, Aldh2, Gm42879, Acad12, Acad10, Brap, Atxn2, Sh2b3, Pheta1, ENSMUSG00000104719, Cux2, Ppp1cc,
Tctn1, Vps29, Rad9b, Fam216a, Gpn3, Gm15846, Atp2a2, Ift81, Camkk2, Gm43684, Anapc5, Rnf34, Kdm2b, A930024E05Rik, Orai1, ENSMUSG00000106555, Tmem120b, AI480526, Setd1b, Psmd9, Bcl7a, ENSMUSG00000087336, Mlxip, Gm15747, Gm15751,
Diablo, Gm49027, Clip1, Gm43797, Gm42651, Zcchc8, Kntc1, Rsrc2, Denr, Ccdc62, Hip1r, Mir7032, Vps37b, ENSMUSG00000106261, Mphosph9, Mtrfr, Sbno1, ENSMUSG00000099144, Gm37415, Kmt5a, Rilpl2, Snrnp35, Rilpl1, Gm43034, Tmed2,
Ddx55, Gtf2h3, Eif2b1, Atp6v0a2, Ccdc92, Zfp664, Rflna, Gm32585, Scarb1, Ubc, Gm10382, Bri3bp, 1700048F04Rik, Tmem132c, Slc15a4, Gm43474, Glt1d1, Tmem132d, Stx2, Ran, Sfswap, ENSMUSG00000104873, Psph, Cct6a, Chchd2,
Nupr2, Crcp, Asl, Tpst1, Rabgef1, Sbds, Tyw1, Galnt17, Castor2, Gm15627, Rcc1l, B230377A18Rik, Gtf2ird2, Gtf2i, Eif4h, Gm50474, Abhd11os, Stx1a, Bud23, Dnajc30, Bcl7b, Baz1b, Fkbp6, Nsun5, Pom121,
Por, Styxl1, Mdh2, Ywhag, Ssc4d, Zp3, Upk3b, Rasa4, Orai2, ENSMUSG00000086220, Col26a1, 4933404O12Rik, Plod3, Znhit1, Ap1s1, Trim56, Ache, Gm42456, Srrt, Slc12a9, Gm43012, Ephb4, Epo, ENSMUSG00000106237, Mospd3,
ENSMUSG00000029720, Fbxo24, Lrch4, Agfg2, Ppp1r35, Mepce, Zkscan1, Zfp113, Cops6, Ap4m1, Mcm7, Mblac1, Trappc14, 6330418K02Rik, Zfp157, Fam20c, Foxl3, Pdgfa, 6330403L08Rik, Dnaaf5, ENSMUSG00000086873, Sun1, Get4, Adap1, Gpr146,
Chlsn, Uncx, Mafk, Mad1l1, Snx8, Eif3b, Chst12, ENSMUSG00000105633, ENSMUSG00000105845, Grifin, Lfng, Gm43703, Ttyh3, Amz1, Gna12, Sdk1, Foxk1, Ap5z1, Papolb, Wipi2, Slc29a4, ENSMUSG00000082308, Fbxl18, Fscn1, Rnf216,
ENSMUSG00000090981, ENSMUSG00000104836, Gm7291, Rbakdn, Spdye4b, Rbak, Zfp12, Zfp853, Zdhhc4, ENSMUSG00000089889, Gm43397, Grid2ip, Gm43398, Kdelr2, Gm20635, Daglb, Rac1, Fam220a, Smim10l3, Cyth3, Eif2ak1, Ccz1, ENSMUSG00000093856, Bhlha15, Tecpr1,
Gm43267, Bri3, Trrap, Smurf1, Arpc1a, Arpc1b, Pdap1, Bud31, Ptcd1, Cpsf4, Zkscan14, Zfp655, Cdk8, Usp12, Rasl11a, Gtf3a, Lnx2, Polr1d, Pdx1, Plut, Flt3, Gm26597, Pan3, Flt1, Pomp,
Slc46a3, Slc7a1, 2210417A02Rik, Katnal1, Gm42791, 5930430L01Rik, Gm15408, Hmgb1, Uspl1, Mm2pr, Gm43332, Medag, ENSMUSG00000106879, Hsph1, Fry, Brca2, N4bp2l1, Kl, Calcr, Tfpi2, Col1a2, Gm43921, Ppp1r9a, Pon2, Slc25a13,
Sem1, Asns, C1galt1, Mios, Rpa3, Umad1, Gm45062, Glcci1, A430035B10Rik, Nxph1, Coxfa4, Phf14, Thsd7a, Tmem106b, Samtor, Gpr85, Tes, Gm15473, Capza2, ENSMUSG00000086409, Gm26738, Cttnbp2, Lsm8, ENSMUSG00000106874, Aass,
Cadps2, Ndufa5, Asb15, Wasl, Tmem229a, Pot1a, ENSMUSG00000043340, Gm42547, Zfp800, Snd1, LOC118567373, Lep, Rbm28, Hilpda, Calu, Ccdc136, ENSMUSG00000092956, ENSMUSG00000104796, Flnc, Atp6v1f, Kcp, ENSMUSG00000097137, Tnpo3, Tspan33, Smo,
Ahcyl2, Smkr-ps, Nrf1, Rncr4, Ube2h, 1700095J07Rik, Klhdc10, Tmem209, Ssmem1, Cep41, Mkln1, Mkln1os, Podxl, Plxna4, Chchd3, Exoc4, Slc35b4, Akr1b1, Cald1, Agbl3, Wdr91, Slc23a4, Cnot4, Stmp1, Dgki,
Creb3l2, ENSMUSG00000107035, Trim24, D630045J12Rik, Zc3hav1l, Zc3hav1, Ubn2, Luc7l2, Hipk2, Parp12, 4930599N23Rik, Kdm7a, Gm49041, Slc37a3, Braf, ENSMUSG00000106827, Tmem178b, Gm26833, Agk, Ssbp1, Ephb6, Clcn1, Fam131b, Zyx, Gm44284,
Epha1, Tcaf2, Tcaf1, Arhgef5, Gm44731, Nobox, Tpk1, Cul1, ENSMUSG00000052241, Ezh2, Pdia4, Zfp282, Zfp212, Zfp746, Zfp467, Zfp862-ps, Repin1, Gm44965, Zfp775, AI854703, Malsu1, Igf2bp3, Tra2a, Ccdc126, Stk31,
Gsdme, Osbpl3, Mir148a, Nfe2l3, Hnrnpa2b1, Cbx3, Skap2, Gm44077, Hoxa2, Hoxa4, Hoxa11, ENSMUSG00000086427, ENSMUSG00000098435, ENSMUSG00000098717, Hoxa13, ENSMUSG00000098484, Tax1bp1, Gm43966, Creb5, Gm16499, 9130019P16Rik, Wipf3, Scrn1, Mturn, Gm28402,
Znrf2, Nod1, Ggct, Gars1, Crhr2, Adcyap1r1, Pde1c, Kbtbd2, ENSMUSG00000108080, Fkbp9, Nt5c3, Vmn1r4, Pyurf, Lancl2, ENSMUSG00000093560, Abcg2, Herc3, Tigd2, Atoh1, Smarcad1, ENSMUSG00000107968, Qrfprl, Ndnf, ENSMUSG00000082115, Prdm5,
ENSMUSG00000085689, Mad2l1, Gng12, ENSMUSG00000053442, Gadd45a, E230016M11Rik, Serbp1, Il12rb2, Rpia, Eif2ak3, Foxi3, Thnsl2, Krcc1, Mir8112, Chmp3, ENSMUSG00000107406, Kdm3a, Immt, Gm44771, St3gal5, Atoh8, 0610030E20Rik, Gm45051, Tmem150a, Vamp8,
Mat2a, Particl, Tgoln1, Kcmf1, Tmsb10, Gcfc2, Tacr1, Pole4, Hk2, Tlx2, Pcgf1, Mrpl53, ENSMUSG00000087578, Mogs, Wbp1, Gm44287, Rtkn, 1700003E16Rik, Wdr54, Mthfd2, Gm43890, Mob1a, Tet3, B230319C09Rik, Dguok,
Stambp, ENSMUSG00000088031, Vax2, Vax2os, ENSMUSG00000098848, Ankrd53, 1700124L16Rik, Nagk, Paip2b, Gm5312, Dysf, Exoc6b, Emx1, Rab11fip5, Smyd5, Fbxo41, Egr4, Alms1, Dusp11, 4930553P18Rik, Figla, Timcc, Pcyox1, Tia1, C87436,
ENSMUSG00000101655, Pcbp1, 1600020E01Rik, Mxd1, Gmcl1, Gm44036, Aak1, 2610306M01Rik, Gfpt1, Gm44417, Antxr1, Gm44414, Aplf, E230015B07Rik, Cfap92, Isy1, Cnbp, ENSMUSG00000107798, Hmces, Gm26636, H1f10, Gm5577, ENSMUSG00000106591, Rab7, Rpn1,
Gata2, Eefsec, ENSMUSG00000107561, Sec61a1, Gm44430, Kbtbd12, Abtb1, Gm15612, Podxl2, Gm44207, Txnrd3, Zxdc, Klf15, Nup210, Hdac11, Fbln2, Wnt7a, ENSMUSG00000108804, Tmem43, Chchd4, Gm45218, Slc6a6, Nr2c2, Mrps25, Rbsn,
Prickle2, ENSMUSG00000097462, Adamts9, Lrig1, Kbtbd8, ENSMUSG00000085413, Suclg2, Tmf1, Uba3, Frmd4b, Mitf, Foxp1, Gpr27, Shq1, Trnt1, Rpl36-ps12, Sumf1, Arl8b, Edem1, Lmcd1, Rad18, Srgap3, Gm44081, Thumpd3, Gm43868,
Setd5, Gt(ROSA)26Sor, Brpf1, Gm43935, Camk1, Tada3, Arpc4, Ttll3, Il17rc, Creld1, Emc3, Fancd2, Brk1, Vhl, Tatdn2, Sec13, Gm43911, Slc6a11, Slc6a1, Tamm41, Syn2, ENSMUSG00000097486, Tsen2, Raf1, ENSMUSG00000107994,
Cand2, Mir7660, Mbd4, Ift122, Plxnd1, Tmcc1, Washc2, 9530062K07Rik, Marchf8, Gm44957, Or6d12, Zfp422, Rassf4, Cxcl12, ENSMUSG00000042087, Hnrnpf, Gm43863, Rasgef1a, Csgalnact2, Zfp248, Zfp9, Ankrd26, Cacna1c, Fbxl14, Wnt5b,
Erc1, Rad52, ENSMUSG00000097831, Wnk1, B4galnt3, Kdm5a, Il17ra, Hdhd5, Gm44124, Atp6v1e1, Bcl2l13, Bid, Usp18, Iqsec3, Gm43934, M6pr, Phc1, Rimklb, Slc2a3, Gm5112, Foxj2, Gm26826, Phb2, Emg1, Ptpn6,
Grcc10, Rnu7, Atn1, Gm45234, Gnb3, Gpr162, Cops7a, Pianp, Zfp384, Nop2, Iffo1, ENSMUSG00000030337, Cd9, ENSMUSG00000101162, Kcna6, Rad51ap1, Ferry3, Tigar, 9330179D12Rik, Ccnd2, Parp11, Cracr2a, Tspan11, Tspan9, Tead4,
Tulp3, Gm26770, Foxm1, Rhno1, Fkbp4, Gm10069, ENSMUSG00000107946, Ybx3, Smim10l1, Etv6, Lrp6, ENSMUSG00000107728, Dusp16, Crebl2, Gpr19, 2810454H06Rik, Cdkn1b, Pbp2, Grin2b, Gm26653, Ube2q2l, Atf7ip, Gm44140, H4c16, Gm43969,
Wbp11, BC049715, Eps8, Strap, Dera, Mgst1, Pde3a, ENSMUSG00000100707, Cmas, Gm7457, St8sia1, ENSMUSG00000107839, C2cd5, Etnk1, Sox5os4, Kras, Gm15706, ENSMUSG00000083962, Tuba3b, Rassf8, ENSMUSG00000085658, Sspn, Fgfr1op2, Ints13, Tm7sf3,
Med21, Stk38l, Ppfibp1, Klhl42, Ccdc91, ENSMUSG00000072660, Ergic2, 4732416N19Rik, Caprin2, Sinhcaf, ENSMUSG00000085355, Amn1, Resf1, ENSMUSG00000084083, ENSMUSG00000081126, Prkcg, Cacng7, Cnot3, ENSMUSG00000085039, Leng1, Gm15929, Rps9, Ttyh1, 9430041J12Rik, Leng8,
D030047H15Rik, Leng9, Ppp1r12c, Syt5, Ppp6r1, Gm44878, Hspbp1, Brsk1, Kmt5c, Il11, Tmem238, Ube2s, Shisa7, Isoc2a, Gm44983, Zfp579, Zfp524, Fiz1, Gm44973, Zfp865, Zfp580, Ccdc106, Gm15510, Gm45133, Epn1,
Rasl2-9, Zfp787, Gm45841, Gm36371, Zfp78, Zfp28, Or2bd2, Peg3, Usp29, ENSMUSG00000098657, Zfp773, Zfp110, Rps5, Zfp324, Trim28, Ube2m, Crx, Napa, Inafm1, Sae1, Zc3h4, Arhgap35, Gm29443, Ap2s1, Slc1a5,
Dact3, 9330104G04Rik, Gng8, ENSMUSG00000108671, Calm3, Pnma8b, Ppp5c, Hif3a, ENSMUSG00000109355, Nova2, Mypop, Irf2bp1, Dmwd, Ppm1n, Fosb, Gm44698, ENSMUSG00000108854, Polr1g, Ercc2, Trappc6a, Bloc1s3, Ppp1r37, Gemin7, Clasrp, Tomm40,
Lncob1, Cblc, Gm16174, Bcl3, Gm19345, Zfp111, ENSMUSG00000118444, ENSMUSG00000118477, Zfp61, Tescl, Cadm4, Zfp428, Phldb3, ENSMUSG00000097215, Tex101, Rps19, Arhgef1, Zfp574, Pou2f2, Dedd2, ENSMUSG00000108523, Gsk3a, Cic, Pafah1b3, ENSMUSG00000108518,
Dmac2, Bckdha, Exosc5, Cyp2s1, Gm46015, Egln2, Itpkc, ENSMUSG00000084974, Numbl, Hipk4, Pld3, 2310022A10Rik, Akt2, Map3k10, Zfp850, Dyrk1b, Eid2, Selenov, Supt5, Rps16, ENSMUSG00000077711, Zfp36, Gm44710, Paf1, Med29,
Lrfn1, Fbxo17, Sirt2, Nfkbib, Rinl, Actn4, Mir1963, Fam98c, ENSMUSG00000099098, Ggn, Spred3, Kcnk6, Dpf1, Gm44632, Zfp30, Zfp74, ENSMUSG00000063623, Zfp82, Gm44872, Zfp382, Gm26810, Tbcb, Polr2i, 1700020L13Rik, Wdr62,
Alkbh6, Aplp1, Kmt2b, Mir3569, Tmem147, Tmem147os, Dmkn, Fxyd5, Hpn, Scn1b, Gramd1a, ENSMUSG00000104113, Wtip, Uba2, Pdcd2l, Gpi1, Garre1, Lsm14a, ENSMUSG00000086184, ENSMUSG00000108732, Chst8, Cebpg, ENSMUSG00000108333, Gpatch1, Nudt19,
ENSMUSG00000097509, Ankrd27, Rgs9bp, Pdcd5, Zfp507, E130304I02Rik, Tshz3, Uri1, Gm30684, Ccne1, 1600014C10Rik, ENSMUSG00000108332, Zfp619, Gm33989, Vstm2b, A230077H06Rik, AW146154, 2610021A01Rik, Zfp788, Gm7224, ENSMUSG00000092238, ENSMUSG00000092191, Zfp715, Etfb, Etfbl,
Iglon5, Zfp819, Gm23991, ENSMUSG00000095472, ENSMUSG00000096296, Josd2, Emc10, Garin5a, Nr1h2, Atf5, ENSMUSG00000074141, Nup62, Akt1s1, Mir707, Pnkp, Ptov1, ENSMUSG00000109198, Ap2a1, Scaf1, Rras, Prr12, Nosip, Prrg2, Gm45713, Flt3l,
Pih1d1, Aldh16a1, Pth2, Tead2, Slc6a21, Trpm4, Ppfia3, Mtag2, Gm45619, Lin7b, Snrnp70, Ftl1, ENSMUSG00000110350, Bax, Plekha4, Ppp1r15a, Hsd17b14, Bcat2, Gm45437, Ntn5, Fut2b, Ca11, Dbp, Sphk2, Rpl18,
ENSMUSG00000003271, Gm45442, Abcc8, Kcnc1, Sergef, Tph1, Gtf2h1, Hps5, Tsg101, Uevld, Spty2d1, Gm32031, Tmem86a, Gm45474, Zdhhc13, E2f8, Gm2788, Nav2, Dbx1, Fancf, Gas2, Svip, Cyfip1, Nipa2, ENSMUSG00000087178,
Herc2, Gm34121, Magel2, Peg12, Klf13, Mtmr10, Gm45212, Mphosph10, Mcee, Apba2, Nsmce3, Tjp1, Tm2d3, Pcsk6, Gm20684, Snrpa1, Selenos, Gm45081, Adamts17, Mef2a, Igf1r, Nr2f2, Gm44688, Rgma, A730056A06Rik,
Gm44686, Chd2, Chaserr, Gm44738, Fam174b, ENSMUSG00000091890, St8sia2, Akap13, AU020206, Klhl25, ENSMUSG00000052629, ENSMUSG00000059146, Aen, Abhd2, ENSMUSG00000108387, Fanci, Polg, ENSMUSG00000108599, Gm45168, Rhcg, Ticrr, Kif7, Pex11a, Wdr93, Arpin,
Zfp710, Idh2, Cib1, Gdpgp1, Ngrn, Unc45a, Furin, Blm, Crtc3, Iqgap1, Wdr73, Sec11a, Zfp592, Gm44899, Ap3b2, ENSMUSG00000109194, Homer2, 3110040N11Rik, Gm45845, Gm45016, Btbd1, Tm6sf1, Bnc1, ENSMUSG00000052779, Sh3gl3,
Gm45089, Adamtsl3, Efl1, Saxo2, Mex3b, Tlnrd1, Mesd, Gm49493, Cemip, Abhd17c, ENSMUSG00000097016, Arnt2, Ctxnd1, Fah, Tmem135, Gm44995, Prss23, Me3, ENSMUSG00000092071, Picalm, 2310010J17Rik, Crebzf, Tmem126a, Gm44907, Rab30,
ENSMUSG00000074024, Fam181b, ENSMUSG00000054061, Nars2, C230038L03Rik, Gab2, Usp35, Kctd21, Alg8, Rsf1, Aamdc, Pak1, Myo7a, Acer3, Tsku, Emsy, Thap12, ENSMUSG00000086477, Uvrag, Gm45185, Map6, Gm26705, Rps3, Snord15a, Arrb1,
Tpbgl, Gm15635, Neu3, Rnf169, Chrdl2, Pold3, Lipt2, Pgm2l1, Gm34821, P4ha3, Ppme1, C2cd3, Coa4, Rab6a, Mrpl48, Fam168a, Relt, P2ry2, Stard10, Arap1, ENSMUSG00000110195, Lrrc51, Numa1, Xntrpc, Rnf121,
Xndc1, Pgap2, Nup98, Rhog, Stim1, Trim68, Or52n4, Apbb1, Arfip2, ENSMUSG00000089847, Gm45799, Taf10, ENSMUSG00000086414, Rbmxl2, Stk33, 1700095J03Rik, Rpl27a, Snora3, Tmem9b, 4930431P19Rik, Scube2, Dennd5a, Ipo7, Wee1, Gm45515,
Sbf2, Adm, Ampd3, B430319F04Rik, Ctr9, Zbed5-ps, Usp47, Mical2, Parva, Tead1, ENSMUSG00000085945, Rassf10, Bmal1, Far1, Spon1, Rras2, Copb1, Psma1, Pde3b, 4933406I18Rik, Plekha7, Snord14a, Rps13, Gm44777, Pik3c2a,
ENSMUSG00000108461, Arl6ip1, Smg1, 4930583K01Rik, Coq7, Gm45236, Gde1, Vps35l, Knop1, Iqck, Gprc5b, Rexo5, Eri2, Lyrm1, Dcun1d3, Abca14, Mosmo, ENSMUSG00000097343, Slc68a2, Cdr2, Mettl9, ENSMUSG00000053358, ENSMUSG00000053081, Usp31, Scnn1g,
Gga2, Ndufab1, Dctn5, Palb2, Tnrc6a, Arhgap17, Zkscan2, Katnip, Gtf3c1, Xpo6, 1700123J17Rik, Nfatc2ip, Gm45141, Rabep2, Eif3c, Sgf29, 2510046G10Rik, Gdpd3, Ppp4c, Gm57854, Ino80e, Hirip3, Tmem219, Kctd13, Asphd1,
Sez6l2, Cdipt, Cdiptos, Maz, Mylpf, Tbc1d10b, Zfp553, Dctpp1, Sephs2, Gm44729, Zfp768, Zfp747, Zfp764, Zfp688, Zfp689, B130055M24Rik, Fbrs, Srcap, 1700008J07Rik, Zfp629, Gm39090, Setd1a, Stx4a, Gm21974, ENSMUSG00000108479,
Kat8, Prss36, Fus, Pycard, Gm45205, Rusf1, Rgs10, Tial1, Gm32816, Bag3, Inpp5f, Mcmbp, Sec23ip, Gm44672, Wdr11, Fgfr2, Ate1, Gm44647, Tacc2, Htra1, Acadsb, Ikzf5, Hmx3, Bub3, Cpxm2,
Gm15677, Fam53b, Abraxas2, Zranb1, Ctbp2, Edrf1, Uros, Bccip, Adam12, Dock1, Foxi2, Ptpre, Mki67, Gm45278, Ebf3, Glrx3, Ppp2r2d, Mapk1ip1, Bnip3, Dpysl4, Lrrc27, Stk32c, Gm45328, Pwwp2b, Inpp5a,
Nkx6-2, Cfap46, Kndc1, Utf1, Zfp511, Tubgcp2, Msx3, Fuom, Echs1, Paox, Mtg1, Syce1, Sirt3, Psmd13, Pgghg, Ifitm5, Ifitm2, Gm45717, Rassf7, Mir210, Phrf1, Tmem80, Deaf1, Taldo1, Slc25a22,
Rplp2, Pnpla2, Cd151, Tspan4, Polr2l, Ap2a2, Tollip, Brsk2, Mob2, Dusp8, ENSMUSG00000109958, Igf2, Igf2os, Kcnq1, Nap1l4, Mir7064, Tnfrsf22, Tnfrsf23, Osbpl5, Nadsyn1, Ppfia1, Fadd, Ano1, Ccnd1, Insr,
Zfp358, Mcoln1, Xab2, Pet100, Fcor, Gm39121, Evi5l, ENSMUSG00000086805, Snapc2, Ctxn1, Ccl25, Elavl1, Gm7461, Gm6410, Arglu1, Mir7654, Gm18393, Nalf1, ENSMUSG00000105098, Lig4, Abhd13, Naxd, Cars2, Ing1, Ankrd10,
Mir7238, Arhgef7, ENSMUSG00000047935, Tubgcp3, 4931415C17Rik, Atp11a, Adprhl1, Slc9d1, Dcun1d2, ENSMUSG00000107742, Tfdp1, Rasa3, Champ1, Coprs, Fbxo25, Erich1, ENSMUSG00000074461, Cln8, Arhgef10, Gm37844, Agpat5, Gm10060, Gm21769, 6820431F20Rik, Atp7b,
Alg11, Nek3, Ckap2, Slc25a15, 1810012K16Rik, Smim19, Slc20a2, Vdac3, Polb, Ikbkb, Kat6a, Mir486, Mir3107, Gpat4, ENSMUSG00000103925, Golga7, Gm45412, Adam9, Tm2d2, Plekha2, ENSMUSG00000110148, Tacc1, Letm2, ENSMUSG00000043794, Nsd3,
Ddhd2, Gm17484, Lsm1, Bag4, Hgsnat, Pomk, Rnf170, Hook3, Gm45692, Thap1, Plpbp, ENSMUSG00000091154, Adgra2, Adrb3, Mak16, Wrn, Purg, Gsr, Gtf2e2, ENSMUSG00000049476, Rbpms, Dctn6, Leprotl1, Saraf, Dusp4,
Tnks, ENSMUSG00000054247, Eri1, Prag1, Lonrf1, Trmt9b, Tusc3, Fgf20, Micu3, Mir7666, Zdhhc2, Vps37a, Cnot7, Mtus1, Pcm1, Asah1, Frg1, Tlr3, Gm45542, Ufsp2, Cfap96, Lrp2bp, Ankrd37, Snx25, Gm15634,
Cfap97, Slc25a4, Acsl1, Cenpu, Casp3, Primpol, Stox2, Ing2, ENSMUSG00000074357, Cdkn2aip, E030037K01Rik, Wwc2, ENSMUSG00000110624, Dctd, Tenm3, Gm45554, Hdnr, Gm34099, Sap30, Hmgb2, Galnt7, ENSMUSG00000110289, Mfap3l, ENSMUSG00000109930, Clcn3,
ENSMUSG00000045746, Nek1, Palld, Spock3, Sgo2b, Cpe, Klhl2, Tmem192, Gm45242, Gm15356, Tma16, Gm32568, Npy5r, Naf1, Psd3, Csgalnact1, Gm10033, Zfp868, Zfp964, Zfp963, Gm20422, Gmip, Pbx4, Ndufa13, Tssk6,
Sugp1, Mau2, Hapln4, Slc25a42, Armc6, Sugp2, ENSMUSG00000087408, Comp, ENSMUSG00000110052, Crlf1, Gm45546, Lsm4, Jund, ENSMUSG00000080058, Pde4c, Mpv17l2, Mast3, Arrdc2, Kcnn1, Map1s, Nr2f6, Babam1, Dda1, Ano8, Gtpbp3,
Bst2, Mvb12a, Tmem221, Slc27a1, Pgls, Unc13a, Jak3, B3gnt3, Zfp961, Tpm4, Rab8a, Gm16091, Klf2, Eps15l1, Gm45779, Cherp, Slc35e1, ENSMUSG00000097000, Tmem38a, Sin3b, Large1, Tom1, Gm45822, Rasd2, Nr3c2,
Arhgap10, ENSMUSG00000097882, Prmt9, Slc10a7, Rbmxl1, Lsm6, Zfp827, Smad1, Otud4, Anapc10, Abce1, Smarca5, Gm9725, Usp38, Il15, Noazfp, Tbc1d9, ENSMUSG00000074228, Ucp1, Elmod2, Clgn, Ndufb7, Dnajb1, Gipc1, Pkn1,
Ddx39a, Mir1668, Adgre5, Prkaca, Mir8111, Rfx1, C330011M18Rik, Dcaf15, Brme1, Cc2d1a, Gm37352, D8Ertd738e, Mri1, Cacna1a, Nacc1, Trmt1, Nfix, Gadd45gip1, Rad23a, Farsa, Prdx2, Thsd8, ENSMUSG00000118643, Junb, Trir,
Tnpo2, Vps35, Orc6, 4921524J17Rik, 1700051O22Rik, Gpt2, Dnaja2, Itfg1, Phkb, Lonp2, Siah1a, ENSMUSG00000074178, N4bp1, ENSMUSG00000098434, Tent4b, Nkd1, Nod2, Cyld, Tox3, Chd9, Gm45640, Rbl2, Rpgrip1l, Fto, ENSMUSG00000046413,
Crnde, Lpcat2, ENSMUSG00000109669, Gnao1, Gm30606, Amfr, Mt3, Nup93, Herpud1, Gm15890, Psme3ip1, Rspry1, Arl2bp, Dok4, Kifc3, Cfap20, Gins3, Setd6, Cnot1, 4930513N10Rik, Cdh11, Cmtm4, Pdp2, Rrad, Gm33023,
Cbfb, ENSMUSG00000064494, Phaf1, E2f4, Elmo3, Kctd19, Zdhhc1, Hsd11b2, Atp6v0d1, ENSMUSG00000104168, Gfod2, Nutf2, ENSMUSG00000110586, Pskh1, Slc12a4, Dus2, Ddx28, Nfatc3, Pla2g15, Slc7a6os, Prmt7, Cdh3, Cdh1, Tango6, Utp4,
Chtf8, Derpc, Sntb2, Vps4a, Gm16208, Pdf, Terf2, Mir7075, Cyb5b, Wwp2, Zfhx3, Dhodh, Ist1, Ap1g1, Cmtr2, Mtss2, Il34, ENSMUSG00000085068, St3gal2, Ddx19b, ENSMUSG00000084808, Mlkl, Fa2h, Wdr59, Chst5,
Gabarapl2, Mon1b, Adamts18, Maf, Cdyl2, Gcsh, Cmip, Mir7077, Mphosph6, ENSMUSG00000074065, Mlycd, Mbtps1, Dnaaf1, Hsdl1, Taf1c, Atp2c2, Usp10, ENSMUSG00000092329, Zdhhc7, A130014A01Rik, A330074K22Rik, 1700016A09Rik, Cox4i1, Emc8, Gm27021,
Foxc2, Foxl1, 1700018B08Rik, Gm27045, Fbxo31, Map1lc3b, Zcchc14, ENSMUSG00000064642, Klhdc4, ENSMUSG00000077421, ENSMUSG00000097812, Banp, Gm27011, Mir7237, Zfpm1, Snai3, Rnf166, Ctu2, Cdt1, Trappc2l, Galns, Gm45894, Ankrd11, 2810013P06Rik, Spg7,
Rpl13, ENSMUSG00000064450, Cpne7, Sult5a1, Vps9d1, Zfp276, Spire2, Tcf25, Afg3l1, ENSMUSG00000094265, Rab4a, Nup133, Gm45890, Abcb10, Galnt2, Cog2, 2310022B05Rik, Fsaf1, Gnpat, Sprtn, Exoc8, Egln1, Sipa1l2, Map10, Slc35f3,
Coa6, Tarbp1, Irf2bp2, Gm26397, Tomm20, Nrp1, Mir1903, Itgb1, Cwf19l2, Gucy1a2, Kbtbd3, Aasdhppt, Msantd4, ENSMUSG00000110644, Dcun1d5, Dync2h1, Tmem123, Birc3, Yap1, Gm45494, Cfap300, Cep126, Arhgap42, Maml2, Mtmr2,
Cep57, Fam76b, Fut4, Mre11a, Ankrd49, Vstm5, Med17, Bkgd, Taf1d, Cep295, Deup1, Chordc1, Zfp560, ENSMUSG00000110910, Zfp426, Zfp266, Zfp846, Fbxl12, Ubl5, Pin1, Gm23008, Eif3g, S1pr2, Mrpl4, Icam1,
Icam5, Mir1900, Gm47079, Zglp1, Fdx2, Gm49373, Raver1, ENSMUSG00000086016, ENSMUSG00000111497, Atg4d, Cdkn2d, Qtrt1, Gm16853, Dnm2, Yipf2, Timm29, Smarca4, Spc24, Rab3d, Plppr2, Zfp653, Gm16845, Gm49318, Elof1, Acp5,
Pigyl, Rp9, Bmper, Dpy19l1, Gm47772, Dpy19l2, Herpud2, Gm29642, Ncapd3, Jam3, Igsf9b, Ntm, Adamts8, ENSMUSG00000097701, Prdm10, 4930517E14Rik, Nfrkb, Fli1, Ets1, St3gal4, 4930581F22Rik, Rpusd4, Sir2l1, Cdon, Ddx25,
Chek1, Stt3a, Gm26787, Ei24, Fez1, Gm48717, Pknox2, Slc37a2, Gm48081, Msantd2, Esam, Siae, Spa17, AW551984, Zfp202, ENSMUSG00000087047, Gm48565, Jhy, Ubash3b, Arhgef12, Tlcd5, Pou2f3, Thy1, Mcam, ENSMUSG00000097617,
Cbl, Abcg4, Hinfp, Dpagt1, Hyou1, ENSMUSG00000111088, Slc37a4, Rps25, Trappc4, Foxr1, Gm47204, Bcl9l, Ddx6, Phldb1, Arcn1, Ift46, Tmem25, Gm48702, Kmt2a, ENSMUSG00000110773, Atp5mg, ENSMUSG00000111082, Dscaml1, 4833428L15Rik, Bace1,
Sidt2, Pafah1b2, Sik3, Zpr1, Bud13, Gm39329, Gm31816, Rexo2, Gm5617, Rbm7, Usp28, Zw10, ENSMUSG00000105991, Tmprss5, Drd2, Pts, Gm47077, Tex12, Sdhd, Timm8b, Pih1d2, Nkapd1, Dlat, Alg9, Ppp2r1b,
Layn, Mir34b, Mir34c, 2010007H06Rik, Pou2af3, Arhgap20, Fdx1, Rdx, Zc3h12c, AI593442, Ddx10, Npat, Atm, Rab39a, Elmod1, Tnfaip8l3, Gldn, Dmxl2, Idh3a, Ireb2, Psma4, AY074887, Chrna3, Ube2q2, Fbxo22,
Nrg4, Tmem266, Scaper, Gm7435, Rcn2, Tspan3, Gm47175, Cspg4, Cimap1c, Snx33, Ptpn9, Sin3a, Scamp5, Cox5a, Cplx3, Edc3, Clk3, Sema7a, Stoml1, Insyn1, Cd276, ENSMUSG00000103486, Nptn, Hcn4, Neo1,
Adpgk, Bbs4, Arih1, Hexa, Celf6, Parp6, Myo9a, Senp8, Uaca, Rplp1, Kif23, Glce, Mir5133, Fem1b, Cln6, Pias1, Map2k5, 2300009A05Rik, Gm16759, Smad3, Gm36033, Snapc5, Tipin, Dis3l, Rab11a,
Hacd3, Dpp8, Igdcc4, Igdcc3, Parp16, Clpx, Pdcd7, Rasl12, Spg21, Plekho2, Pif1, Rbpms2, Oaz2, Zfp609, Trip4, Csnk1g1, Ppib, Snx1, Herc1, Fbxl22, Usp3, Ca12, Aph1b, Aph1c, Gm17098,
Rab8b, Rps27l, Lactb, M5C1000I18Rik, C2cd4b, Vps13c, Ice2, Anxa2, Foxb1, Bnip2, Gm28731, Gtf2a2, Myo1e, Rnf111, Sltm, Mindy2, Gm10642, Adam10, Cgnl1, Tcf12, Mns1, Tex9, Rfx7, 4930509E16Rik, Pygo1,
Ccpg1, Pierce2, Pigb, Pigbos1, Gm16551, Gm20649, Atosa, Arpp19, Myo5c, Mapk6, 4933433G15Rik, ENSMUSG00000109032, Tmod3, Lysmd2, Scg3, Lrrc1, ENSMUSG00000099094, Gclc, Elovl5, Fbxo9, ENSMUSG00000065037, C920006O11Rik, Mto1, Gm17324, Eef1a1,
Gm47430, Slc17a5, ENSMUSG00000110856, Col12a1, Cox7a2, Cdc50a, 4930429F24Rik, Senp6, Myo6, Irak1bp1, Phip, Hmgn3, Gm29054, Tent5a, Ibtk, ENSMUSG00000103715, Tpbg, ENSMUSG00000056031, Rwdd2a, Pgm3, Me1, A330041J22Rik, Snap91, Cyb5r4, Cep162,
ENSMUSG00000103710, Nt5e, Snx14, Syncrip, Snhg5, Minar1, Ctsh, Adamts7, Tbc1d2b, Zic4, Plscr1, Plscr4, Dipk2a, Chst2, Gm37805, Paqr9, ENSMUSG00000100825, Pls1, Atr, 1700065D16Rik, Xrn1, ENSMUSG00000097777, Gk5, Atp1b3, Rasa2,
Gm8520, Slc25a36, Nmnat3, Prr23a2, Faim, Pik3cb, Cep70, Gm38327, Mras, Armc8, Dzip1l, Sox14, Msl2, Ppp2r3a, Cep63, Anapc13, Ryk, Slco2a1, Gm37166, Srprb, Topbp1, Cdv3, Tmem108, Dnajc13, Gm37563,
Mrpl3, Nudt16, Aste1, Nek11, Atp2c1, Pik3r4, Col6a6, Glyctk, Wdr82, Ppm1m, Dusp7, Rpl29, Acy1, Pcbp4, Tex264, Rad54l2, Dcaf1, Manf, ENSMUSG00000090207, Mapkapk3, Cacna2d2, Nprl2, Cyb561d2, Rassf1, Tusc2,
Ifrd2, Gm16343, Slc38a3, Rbm6, Mon1a, Ip6k1, 4930535L15Rik, Rnf123, Apeh, Dag1, Rhoa, Tcta, Gpx1, Gm37401, Ccdc71, Usp19, Qrich1, Wdr6, P4htm, Arih2, Prkar2a, Shisa5, Trex1, ENSMUSG00000025646, Plxnb1,
Cdc25a, Map4, Cspg5, Ptpn23, Nbeal2, Ccdc12, Gm42470, Als2cl, Tmie, Lrrfip2, Mlh1, Epm2aip1, Pdcd6ip, Clasp2, Ubp1, Fbxl2, Susd5, Glb1, Tmppe, Dync1li1, Cmtm7, Cmtm8, Gpd1l, Stt3b, Tgfbr2,
Cmc1, Gm17399, Eomes, Golga4, Gm2415, Gm16295, Ctdspl, ENSMUSG00000111197, Myd88, Acvr2b, Scn5a, Wdr48, Gm2449, Gorasp1, Ttc21a, Slc25a38, Rpsa, Gm24044, Eif1b, D830035M03Rik, Rpl14, Ctnnb1, Gm17157, Trak1, Sec22c,
Zbtb47, ENSMUSG00000097820, Klhl40, Gm47108, Higd1a, ENSMUSG00000111079, Cyp8b1, Gm49343, Pomgnt2, ENSMUSG00000111873, Snrk, Ano10, Gm26797, Topaz1, Zfp105, 1110059G10Rik, Kif15, Tmem42, Gm9856, Gm49323, Exosc7, Zdhhc3, Cdcp1, Tmem158, Limd1,
Sacm1l, Lztfl1, Fyco1, ENSMUSG00000110834, 2010315B03Rik, Ppp2r3d, Gm26618, Shroom4, Flicr, Ppp1r3f, Tfe3, Pim2, Pqbp1, Timm17b, Tbc1d25, Ebp, B630019K06Rik, Lancl3, Rpgr, Mid1ip1, Bcor, Atp6ap2, Med14, Gm14634, 5730405O15Rik,
Ddx3x, Kdm6a, Uba1, Timp1, Wdr44, Dock11, Lonrf3, Pgrmc1, Steep1, Ube2a, Nkrf, Septin6, Upf3b, Ndufa1, Rnf113a1, Rhox11, Cul4b, Thoc2, Ocrl, Zdhhc9, Elf4, Zfp280c, Slc25a14, Stk26, Rap2c,
Mbnl3, Hs6st2, Gpc4, ENSMUSG00000086173, Phf6, Hprt1, ENSMUSG00000087365, Pabir2, Zfp449, Ints6l, Mmgt1, Htatsf1, Atp11c, Fmr1, ENSMUSG00000098736, Mtmr1, Hmgb3, Zfp185, F8a, Zfp275, Haus7, Pdzd4, Hcfc1, Mecp2, Tafazzin,
Dnase1l1, Atp6ap1, Gdi1, Fam50a, Plxna3, ENSMUSG00000015290, Ikbkg, Fam3a, Gab3, ENSMUSG00000082244, Tbl1x, Tmem47, Actr3-ps, Tab3, Gk, Nr0b1, Gm8864, Pdk3, Zfx, Eif2s3x, Arhgef9, Gm14807, Amer1, Las1l, Stard8,
Efnb1, Pja1, Nalf2, Eda, Gdpd2, Snx12, Foxo4, ENSMUSG00000084142, Rps4x, Phka1, Ftx, ENSMUSG00000099126, Magee1, Fgf16, Pgk1, Taf9b, Rps6ka6, Pcdh19, Cstf2, Trmt2b, Cenpi, Taf7l, Bhlhb9, Slc25a53, Fam199x,
Pwwp3b, Morc4, Mid2, Kcne5, Acsl4, Tmem164, Ammecr1, Pak3, Alg13, Lrch2, Apex2, Tro, Maged2, Fgd1, Tsr2, Fam120c, A230072E10Rik, Phf8, Huwe1, Iqsec2, Shroom2, Sat1, Acot9, Prdx4, Sms,
Mbtps2, Cnksr2, Eif1ax, Map7d2, Sh3kbp1, Pdha1, Phka2, Rai2, Nhs, Rbbp7, Txlng, Syap1, Ctps2, Zrsr2, Siah1b, Glra2, Tceanc, Msl3, Arhgap6, Hccs, Gm15246
